Organism: Rattus norvegicus
Source: miEAA, miRBase Seed family mature

microRNAs (1):
- rno-miR-331-5p

microRNA set: GUCUUGU
